Gene set: BL1819 (IRF3)
Species: Homo sapiens
Database: Harmonizome dataset NURSA Protein Complexes
Set type: protein complex
Association: protein-protein complex associations by identification of protein in complex recovered using IP-MS
Measurement: protein complex by immuno-precipitation followed by mass spectrometry

Genes (72):
ACTG1, ACTG2, ANXA1, ANXA2, CAPRIN1, CCT2, CCT3, CLIP1, CLIP2, CTTN, CUL5, DARS1, DCD, DDX3Y, DENND5B, DNAH9, EEF1A1, EEF1A2, EEF1G, EEF2, ERC1, FASN, FHL3, FTH1, HSP90AA1,
HSP90AB1, HSPA1B, HSPA1L, HSPA2, HSPA5, HSPA6, HSPA8, IFT172, IQGAP1, KLHL31, KNSTRN, LDHB, NAP1L4, PCBP1, PCMT1, PCMTD1, PGAM1, PKD1, PKM, PRDX1, PRDX2, PRPF40A, PSMD14, RAVER1, RCBTB1,
RPL11, RUVBL1, RUVBL2, SHMT1, TPI1, TRIM21, TRIP13, TRMT2A, TTN, TUBA1C, TUBA3E, TUBB, TUBB2A, TUBB4B, TUBB6, UBA52, VIM, VIRMA, XPO1, YWHAB, YWHAE, YWHAZ
